zinc ion import into synaptic vesicle
Homo sapiens, SynGO expert annotations, shown on human orthologs

Identifier: GO:0099180
Parent terms: under synaptic vesicle cycle

Genes annotated directly (2):
- SLC30A3 (solute carrier family 30 member 3): (Intact tissue, Genetic transformation, Antibody, Electron Microscopy, Optical physiology, Western blot) PMID 9990090
- TMEM163 (transmembrane protein 163): (Non-neuronal tissue, Cell-free system, Over-expression, Optical physiology) PMID 27917477
